tongue squamous cell carcinoma
Xenopus tropicalis, Alliance of Genome Resources disease annotations

A head and neck squamous cell carcinoma that is located in the tongue.

Identifier: DOID:0050865
Synonyms: SCCT
Parent terms: is a head and neck squamous cell carcinoma; is a tongue cancer
Evidence codes: IEA electronic annotation

Associated genes (41):
- ada (adenosine deaminase): marker via orthology, IEA based on ADA (Hsa)
- ada.2 (adenosine deaminase, gene 2): marker via orthology, IEA based on ADA (Hsa)
- adipoq (adiponectin, C1Q and collagen domain containing): marker via orthology, IEA based on ADIPOQ (Hsa)
- bcl2 (B-cell CLL/lymphoma 2): marker via orthology, IEA based on BCL2 (Hsa)
- birc2 (baculoviral IAP repeat containing 2): marker via orthology, IEA based on BIRC2 (Hsa)
- brinp3 (bone morphogenetic protein/retinoic acid inducible neural-specific 3): marker via orthology, IEA based on BRINP3 (Hsa)
- cav2 (caveolin 2): marker via orthology, IEA based on CAV2 (Hsa)
- ccnd1 (cyclin D1): marker via orthology, IEA based on CCND1 (Hsa)
- cdkn1a (cyclin-dependent kinase inhibitor 1A): marker via orthology, IEA based on CDKN1A (Hsa)
- erbb3 (erb-b2 receptor tyrosine kinase 3): marker via orthology, IEA based on ERBB3 (Hsa)
- erbb4 (erb-b2 receptor tyrosine kinase 4): marker via orthology, IEA based on ERBB4 (Hsa)
- fancbl (Fanconi anemia group B protein like): marker via orthology, IEA based on FANCB (Hsa)
- fancc (FA complementation group C): marker via orthology, IEA based on FANCC (Hsa)
- fancf (FA complementation group F): marker via orthology, IEA based on FANCF (Hsa)
- fancg (FA complementation group G): marker via orthology, IEA based on FANCG (Hsa)
- fanci (FA complementation group I): marker via orthology, IEA based on FANCI (Hsa)
- fancl (FA complementation group L): marker via orthology, IEA based on FANCL (Hsa)
- fancm (FA complementation group M): marker via orthology, IEA based on FANCM (Hsa)
- fos (FBJ murine osteosarcoma viral oncogene homolog): marker via orthology, IEA based on FOS (Hsa)
- fosb (FBJ murine osteosarcoma viral oncogene homolog B): marker via orthology, IEA based on FOSB (Hsa)
- fosl1 (FOS-like antigen 1): marker via orthology, IEA based on FOSL1 (Hsa)
- fosl2 (FOS-like antigen 2): marker via orthology, IEA based on FOSL2 (Hsa)
- fubp1 (far upstream element binding protein 1): marker via orthology, IEA based on FUBP1 (Hsa)
- gja1 (gap junction protein alpha 1): marker via orthology, IEA based on Gja1 (Rno)
- hgf (hepatocyte growth factor): marker via orthology, IEA based on HGF (Hsa)
- ifng (interferon gamma): marker via orthology, IEA based on Ifng (Rno)
- il10 (interleukin 10): marker via orthology, IEA based on Il10 (Rno)
- jak3 (Janus kinase 3 (a protein tyrosine kinase, leukocyte)): marker via orthology, IEA based on Jak3 (Rno)
- jun (jun proto-oncogene): marker via orthology, IEA based on JUN (Hsa)
- junb (jun B proto-oncogene): marker via orthology, IEA based on JUNB (Hsa)
- jund (jun D proto-oncogene): marker via orthology, IEA based on JUND (Hsa)
- map2k4 (mitogen-activated protein kinase kinase 4): marker via orthology, IEA based on MAP2K4 (Hsa)
- met (MET proto-oncogene, receptor tyrosine kinase): marker via orthology, IEA based on MET (Hsa)
- mmp9.2 (matrix metallopeptidase 9 gene 2): marker via orthology, IEA based on MMP9 (Hsa)
- mtus1 (microtubule associated scaffold protein 1): marker via orthology, IEA based on MTUS1 (Hsa)
- slc1a5 (solute carrier family 1 member 5): marker via orthology, IEA based on SLC1A5 (Hsa)
- slc3a2 (solute carrier family 3 (amino acid transporter heavy chain), member 2): marker via orthology, IEA based on SLC3A2 (Hsa)
- slc7a11 (solute carrier family 7 member 11): marker via orthology, IEA based on SLC7A11 (Hsa)
- slc7a5 (solute carrier family 7 member 5): marker via orthology, IEA based on SLC7A5 (Hsa)
- sox2 (SRY-box 2): marker via orthology, IEA based on SOX2 (Hsa)
- tp53 (tumor protein p53): marker via orthology, IEA based on Tp53 (Rno)
